PMC6547810 F8
Homo sapiens, Enrichr library PFOCR Pathways 2023

Study: PMC6547810
Set type: genes read from a pathway figure of a published paper
Resource: https://pfocr.wikipathways.org/

Genes (10):
- TYR (tyrosinase)
- LIF (LIF interleukin 6 family cytokine)
- OSM (oncostatin M)
- LIFR (LIF receptor subunit alpha)
- JAK1 (Janus kinase 1)
- JAK2 (Janus kinase 2)
- OSMR (oncostatin M receptor)
- STAT3 (signal transducer and activator of transcription 3)
- SHC1 (SHC adaptor protein 1)
- GRB2 (growth factor receptor bound protein 2)
